Organism: Mus musculus
Source: UniBind robust binding sites (part 5 of 5)
Method: ChIP-seq peaks with a well-placed motif match, within 1000 bases of a transcription start site; from most of the collection's experiments

Genes with a site, most supported first, continued:
Dsn1, Src, ENSMUSG00000087445, Nnat, Rprd1b, Snhg17, Gm25129, ENSMUSG00000104628, Gm14242, Gm11454, Gm14254, Jph2, Gdap1l1, Pkig, Ada, A730032A03Rik, Wfdc15a, Matn4, Sdc4, Wfdc6a, Gm25512, Wfdc6b, Wfdc8, Slc35h1, Zfp663,
Zfp334, Slc2a10, Eya2, Gm11465, Gm14268, ENSMUSG00000093063, Stau1, Znfx1, Zfas1, Gm25878, ENSMUSG00000098430, ENSMUSG00000077698, Kcng1, Gm14262, Atp9a, Sall4, AY702102, Cyp24a1, Pfdn4, Gm16796, ENSMUSG00000085158, Dok5, Gm26489, 1700028P15Rik, Tfap2c,
ENSMUSG00000093160, Pmepa1, Pmepa1os, Npepl1, ENSMUSG00000098467, ENSMUSG00000078902, Gm14325, Zfp972, Mtg2, Cables2, Dido1, Slc17a9, Gm14339, Mir124a-3, ENSMUSG00000098051, Nkain4, Gm14341, Arfgap1, Chrna4, Ppdpf, Stmn3, Gm25184, Uckl1, Zfp512b, Tcea2,
Myt1, 1110015O18Rik, Zfhx4, C230057A21Rik, Zbtb10, ENSMUSG00000102215, ENSMUSG00000088546, Ca3, Bhlhe22, ENSMUSG00000094983, Gm37979, Mtfr1, Gm43525, Gm43672, Gm42774, ENSMUSG00000105670, ENSMUSG00000102186, Ghsr, ENSMUSG00000065361, ENSMUSG00000102505, Mynn, Gm38080, Gm2979, Cldn11, Zfp639,
Ndufb5, Mrpl47, Gm37398, ENSMUSG00000092242, Sox2, Gm42693, ENSMUSG00000093499, Anxa5, 1810062G17Rik, Mir7009, Bbs7, Il21, Gm12534, Gm43822, Gm42752, ENSMUSG00000092891, Slc25a31, Slc7a11, Gm24503, Noct, 4930577N17Rik, ENSMUSG00000077420, Gm5103, Gm38200, Maml3,
Gm43804, Nhlrc3, Proser1, Stoml3, Frem2, Gm5641, Supt20, Exosc8, Alg5, Spart, Gm42607, Commd2, Pfn2, ENSMUSG00000088570, Erich6, Siah2, Mindy4b-ps, Med12l, Gm43570, ENSMUSG00000036381, Gpr87, Aadacl2fm1, Gm37589, ENSMUSG00000103502, Dhx36,
Mme, Tiparp, Gm38233, Lekr1, Ptx3, Rsrc1, Mfsd1, Iqcj, Iqschfp, ENSMUSG00000102677, Gm35584, 1110032F04Rik, Gm17641, Mir15b, Mir16-2, Trim59, Arl14, B3galnt1, Golim4, Gm37256, Gm24150, 6430573P05Rik, Gm37971, Gria2, Gm37300,
Ctso, Gm26771, Tlr2, Gm45790, Snord73b, Gm37025, Cd1d2, Arhgef11, ENSMUSG00000093230, Mrpl24, ENSMUSG00000092876, Mir9-1, Pmf1, Sema4a, Lamtor2, Khdc4, ENSMUSG00000105288, Gm25820, Syt11, Gon4l, Muc1, Efna1, ENSMUSG00000086389, Efna3, Efna4,
ENSMUSG00000097004, Dcst1, Flad1, Gm24608, Mir7669, Rab13, Gm45354, Gm16048, S100a13, S100a1, S100a2, Gm43736, Lce6a, Gm22577, ENSMUSG00000057829, ENSMUSG00000076037, S100a10, ENSMUSG00000105708, Gm43768, Cgn, ENSMUSG00000084058, Gm26279, Selenbp1, Rfx5, Pi4kb,
Psmd4, Pip5k1a, Lysmd1, Scnm1, Gm4349, Hormad1, Ensa, Rprd2, Prpf3, C920021L13Rik, Sf3b4, ENSMUSG00000097204, H2ac19, ENSMUSG00000106587, ENSMUSG00000098392, Polr3gl, Gm42819, Hsd3b5, Tent5c, ENSMUSG00000053957, Man1a2, ENSMUSG00000106296, Vangl1, ENSMUSG00000089916, Ngf,
Trim33, Syt6, Gm15986, Dclre1b, Ap4b1, Gm43064, Gm42696, Gm43256, Tafa3, Mov10, St7l, Capza1, Gm43846, ENSMUSG00000105355, Ddx20, Inka2, Gm43330, Chil4, Dennd2d, 2010016I18Rik, ENSMUSG00000050179, Slc16a4, Csf1, Gm12489, Gstm6,
Gstm2, Gm43099, Psrc1, Gm12522, Stxbp3, Prpf38b, Eeig2, Vav3, Gm17954, Col11a1, A930005H10Rik, Cdc14a, Dbt, Sass6, Trmt13, Gm43191, Plppr4, ENSMUSG00000097311, ENSMUSG00000102729, Cnn3, F3, Gm43823, Arhgap29, Gclm, Mir7657,
Gm43287, Sec24d, Mettl14, ENSMUSG00000104960, Tram1l1, Ugt8a, Gm43327, Camk2d, Gm43654, Gm43697, Gm42630, Gm43072, Pla2g12a, Sec24b, Papss1, Gm23196, Gm42874, Ppa2, Gm43254, Mir1895, ENSMUSG00000097911, Cenpe, Slc9b2, Slc9b1, Cisd2,
Manba, Mir6380, Dnajb14, 1110002E22Rik, Trmt10a, Adh5, ENSMUSG00000106540, Gbp2, Pkn2, 9530052C20Rik, ENSMUSG00000105923, Gm43612, Gm38006, ENSMUSG00000106367, Gm43445, Gm43447, Col24a1, Znhit6, 2410004B18Rik, Mcoln3, Ctbs, Gng5, ENSMUSG00000048652, ENSMUSG00000106023, Gm43470,
Gm42949, Fubp1, Gm43858, Gm43859, AI115009, Rpl29-ps1, Rabggtb, Gm43400, AI606473, ENSMUSG00000102322, ENSMUSG00000106632, Lrrc7, Gm43655, Rpe65, AI838599, ENSMUSG00000081660, Mir3471-2, Chchd7, Rab2a, Clvs1, Plekhf2, Ndufaf6, Gm11827, Ints8, Gem,
ENSMUSG00000085027, Tmem67, ENSMUSG00000082676, Gm11826, Lrrc69, Gm11837, Decr1, Gm11862, Cpne3, 4930480G23Rik, Ttpa, Ccnc, Pou3f2, ENSMUSG00000046219, Gm11906, Manea, Epha7, ENSMUSG00000087049, ENSMUSG00000084611, Casp8ap2, Ankrd6, Gabrr1, Pnrc1, Cnr1, Spaca1,
Gm12753, Slc35a1, ENSMUSG00000082367, Platr9, ENSMUSG00000082709, Ndufb6, Dnaja1, Mir207, Mir5123, Gm12402, Kif24, Nudt2, Myorg, Rpp25l, Dctn3, Stoml2, Gm25010, Atp8b5, Ccdc107, Rmrp, Gba2, Rgp1, Msmp, ENSMUSG00000085351, Hint2,
ENSMUSG00000043770, Fam221b, Tmem8b, Or13j1, Or13c7c, Reck, Gne, Gm12455, 5730488B01Rik, ENSMUSG00000094842, Grhpr, Gm12411, Foxe1, ENSMUSG00000087383, Anp32b, Pgap4, ENSMUSG00000084380, Fktn, ENSMUSG00000089621, Tmem38b, ENSMUSG00000087077, ENSMUSG00000087614, Rad23b, Tmem245, Lpar1,
Or2k2, Ecpas, Ptbp3, ENSMUSG00000046145, Slc31a2, Col27a1, 8030451A03Rik, Pappa, Trim32, C630043F03Rik, Frmd3, Lurap1l, Gm25803, ENSMUSG00000081391, ENSMUSG00000084718, Gm11266, Cer1, Frem1, Ttc39b, Snapc3, Psip1, Gm25899, Gm27046, Bnc2, ENSMUSG00000088122,
Adamtsl1, Rraga, Mllt3, Klhl9, Gm26566, Cdkn2b, ENSMUSG00000081876, ENSMUSG00000087517, Tusc1, Caap1, Gm25004, Cyp2j15-ps, ENSMUSG00000085710, Gm12851, Gm37556, Alg6, Itgb3bp, Gm57839, Ak4, Gm12797, Sgip1, Plpp3, Dhcr24, Gm12744, Acot11,
ENSMUSG00000085581, Cyb5rl, Mrpl37, Cdcp2, Ndc1, ENSMUSG00000094267, 4933424M12Rik, Lrp8, Lrp8os3, ENSMUSG00000028612, Cpt2, Podn, Gm23354, Echdc2, Zyg11a, Coa7, Gm25827, Btf3l4, Txndc12, Ttc39a, Ttc39aos1, Gm12807, Cyp4x1, Cyp4x1os, Mob3c,
Faah, Nsun4, Ccdc17, C530005A16Rik, ENSMUSG00000088845, Ptch2, Dynlt4, Btbd19, ENSMUSG00000087228, Frg2f1, Mfsd2a, ENSMUSG00000086443, ENSMUSG00000086153, Bmp8b, Ndufs5, Rhbdl2, Rragc, Gm12905, ENSMUSG00000086087, Epha10, 1700125G02Rik, Cdca8, Airim, Lsm10, Gm12946,
Thrap3, Map7d1, Sfpq, Zmym6, Gja4, ENSMUSG00000087510, CK137956, S100pbp, Nhsl3, Hdac1, Khdrbs1, Ptp4a2, Pef1, Gm12962, Ythdf2, Gm28874, Taf12, Snora73a, Snora73b, Snhg3, ENSMUSG00000081647, Gm22767, Fam76a, Wasf2, Zdhhc18,
Pigv, Sh3bgrl3, 1700021N21Rik, Aunip, Ldlrap1, Tmem50a, Rsrp1, Syf2, Srrm1, Rcan3, Nipal3, Stpg1, ENSMUSG00000080474, Ifnlr1, Pithd1, Zfp46, Ephb2, ENSMUSG00000089199, Gm25280, Micos10, Akr7a5, Slc66a1, Sdhb, Mfap2, Zbtb17,
ENSMUSG00000048406, Fblim1, Tmem82, Slc25a34, Plekhm2, Rsc1a1, Fhad1, Kazn, Vps13d, ENSMUSG00000082779, Zfp933, Miip, Fv1, Agtrap, Draxin, Gm23303, Exosc10, ENSMUSG00000082860, Ciroz, Gm15969, Dffa, Cenps, Kif1b, ENSMUSG00000085819, Gm53001,
Rere, Rps15a-ps3, Park7, Klhl21, Zbtb48, Tas1r1, Plekhg5, Lrrc47, Wrap73, Gm13133, ENSMUSG00000086810, Ttc34, Pank4, Pex10, Cfap74, Tmem52, Gnb1, Gm16024, Mrpl20, Ints11, Cptp, Acap3, Pusl1, Sdf4, B3galt6,
Gm16008, Ttll10, Gm13648, Akap9, Fzd1, Dbf4, Slc25a40, Gm24666, Elapor2, Gm15734, Dnd1-ps, ENSMUSG00000089244, ENSMUSG00000085352, Pclo, ENSMUSG00000096936, Gm25761, Fam185a, Ccdc146, Psmc2, Dnajc2, ENSMUSG00000090008, A930003O13Rik, Lhfpl3, Gm42951, ENSMUSG00000106269,
Gm55895, Snhg26, Klhl7, Chpf2, ENSMUSG00000088842, Galnt11, ENSMUSG00000054116, Gm20432, Xrcc2, Actr3b, Rnf32, Nom1, Gm4961, Selenoi, Cenpa, Tmem214, Gm43808, Cad, Trim54, Eif2b4, Snx17, Ppm1g, Gm9970, Gpn1, ENSMUSG00000107142,
Gm43809, Fosl2, Gm15613, Gm43852, Pisd, Gm43692, Gm43693, Gm43849, Slc5a1, Gm15936, ENSMUSG00000081618, ENSMUSG00000092275, Poln, Haus3, Gm43458, H2af-ps1, Gm42936, Gm25767, Bloc1s4, Gm43701, Gm43762, Drd5, Zfp518b, Rab28, Nkx3-2,
Gm16223, Gm43021, Cc2d2a, Gm42555, ENSMUSG00000072962, Gm42966, ENSMUSG00000105519, Gm36017, Ncapg, Lcorl, ENSMUSG00000105459, ENSMUSG00000093490, Kcnip4, Gm43178, Ccdc149, Sepsecs, Pi4k2b, Smim20, Gm45495, Gm10441, Arap2, Rell1, Gm3716, ENSMUSG00000093029, Smim14,
Gm43552, ENSMUSG00000107195, Gm42648, ENSMUSG00000106768, Gm43323, Gm43772, 1700126H18Rik, Gm43280, Phox2b, Guf1, ENSMUSG00000107291, Gnpda2, Gm42569, Txk, Tec, C78283, Usp46, Gm17906, Gm6116, Chic2, ENSMUSG00000088783, Srd5a3, Tmem165, Clock, Gm7467,
Aasdh, Ppat, Paics, ENSMUSG00000087541, ENSMUSG00000106783, Gm19060, Adgrl3, ENSMUSG00000106282, Tmprss11e, Gm5717, ENSMUSG00000105897, Gm21049, Sult1e1, Gm42623, Gm43432, Gm6366, Albfm1, Gm43688, ENSMUSG00000088949, Art3, Scarb2, Fam47e, Septin11, Gm43173, Fras1,
Paqr3, Gm35394, Vamp9, Hnrnpd, Gm17092, Sec31a, ENSMUSG00000098355, Plac8, Coq2, Gm36793, Nkx6-1, Gm42934, Ptpn13, Nudt9, Gm43545, Pkd2, Gm43855, Gbp8, Gbp4, Gm43302, Gbp6, Gm26519, ENSMUSG00000105826, Gm43817, A930041C12Rik,
Gfi1, ENSMUSG00000090030, Gm43592, Rpl5, Dipk1a, Gm9850, Cplx1, Fgfrl1, Gm35315, P2rx2, Gm16019, Gm42488, ENSMUSG00000098599, ENSMUSG00000099235, Srrd, Hps4, ENSMUSG00000105031, Dao, Ung, Kctd10, Ube3b, Mmab, Mvk, Gm57857, ENSMUSG00000094377,
ENSMUSG00000096243, ENSMUSG00000081282, Rab35, 1110006O24Rik, Gm13842, ENSMUSG00000090728, Gm42853, Pebp1, Gm15727, Gm9754, Gm43785, Gm43051, Rbm19, Sds, Ddx54, Rita1, Oas3, Gm43069, Hectd4, ENSMUSG00000104999, Mapkapk5, Adam1a, Gm42878, Acad10, Brap,
ENSMUSG00000105795, Gm42748, Vps29, Rad9b, Gm42829, Atp2a2, ENSMUSG00000080836, Cfap251, Bcl7a, ENSMUSG00000087336, ENSMUSG00000104830, Gm15747, Gm43797, Kntc1, Rsrc2, ENSMUSG00000105875, Pitpnm2, Tmed2, Ddx55, Atp6v0a2, Ubc, Gm10382, Tmem132c, Gm42980, Slc15a4,
Gm43474, Gm42496, Gm42495, Fzd10os, Fzd10, Gm6139, Gm15921, Auts2, ENSMUSG00000104987, ENSMUSG00000106570, Gm42991, Gm42995, Gm43019, Gm42625, Gm36667, Rcc1l, B230377A18Rik, ENSMUSG00000072576, Syna, Mir7228, Gm50474, Pom121, Gm15607, ENSMUSG00000094372, Gm43091,
Styxl1, Mdh2, Prkrip1, Ift22, Serpine1, Ache, Gm42456, Slc12a9, Actl6b, Gm36266, Nyap1, Spacdr, Cyp3a13, Gm43493, Zscan21, Ap4m1, Mcm7, Cnpy4, Taf6, ENSMUSG00000081142, Pdgfa, Uncx, Gm16122, Gm43556, Mmd2,
Tnrc18, Zfp316, BC030343, Gm42503, Ocm, Bri3, Gm15708, Nptx2, Pdap1, Bud31, Ptcd1, Cpsf4, Atp5mf, Zfp655, Rnf6, Usp12, ENSMUSG00000104845, Gm25091, Mtif3, Gsx1, Gm43460, ENSMUSG00000106733, Gm15408, Hmgb1, Alox5ap,
ENSMUSG00000107317, ENSMUSG00000107271, Gm20488, Medag, Wdr95, Hsph1, ENSMUSG00000106674, Gm52977, ENSMUSG00000107262, ENSMUSG00000095531, ENSMUSG00000106692, ENSMUSG00000097321, Samd9l, Calcr, Tfpi2, Gm37883, Col1a2, Casd1, Pon1, Dlx6os1, ENSMUSG00000098326, 1700012J15Rik, 1700016P04Rik, Samtor, Gpr85,
Foxp2, ENSMUSG00000098570, ENSMUSG00000098791, Cttnbp2, ENSMUSG00000106763, Gm26373, Tspan12, Gm30270, Cped1, Wnt16, Gm8930, Ptprz1, C130093G08Rik, Cadps2, Gm22267, Lep, Prrt4, Spmip1, Tnpo3, Tspan33, Gm24536, Gm13725, Rncr4, ENSMUSG00000087846, Cpa5,
Cep41, Klf14, Gm13833, 2210408F21Rik, Podxl, Chchd3, Gm43164, ENSMUSG00000087613, Akr1b8, Akr1b7, Gm13860, Agbl3, Gm43748, Cnot4, Slc13a4, Dgki, Creb3l2, D630045J12Rik, Zc3hav1l, Fmc1, Rab19, Ndufb2, Gm16272, Gm38294, Gm27549,
Sval2, Zyx, Gm44032, Cul1, ENSMUSG00000052241, Gm44041, Gm45738, Zfp467, 1700026J14Rik, ENSMUSG00000108117, Tmem176a, Tmem176b, Pals2, Osbpl3, Spmip4, C530044C16Rik, Hnrnpa2b1, Gm15050, 5730596B20Rik, Mir196b, Hottip, ENSMUSG00000099173, ENSMUSG00000099229, Evx1, Creb5,
ENSMUSG00000108060, 9130019P16Rik, Wipf3, Avl9, Fkbp9, Vmn1r5, Lancl2, Abcg2, Atoh1, ENSMUSG00000082115, Gm44261, Igkv11-118, Igkv4-65, Igkv4-53, Igkv5-43, Igkv5-39, Gm43586, Igkv6-32, Igkv8-19, Gm10360, Igkj3, Igkj4, Igkj5, Foxi3, Gm1070,
Rmnd5a, Gm44172, Rnf103, Polr1a, Ptcd3, St3gal5, Gm29438, Tmem150a, Vamp5, Vamp8, Capg, ENSMUSG00000072999, Gm15402, Gm37736, ENSMUSG00000107610, Kcmf1, Gm44286, Reg1, Mrpl19, Gm20383, Tacr1, Gm17034, ENSMUSG00000095323, Bola3, Tet3,
B230319C09Rik, Stambp, Nagk, Zfp638, Gm43920, Dysf, ENSMUSG00000081669, Noto, Smyd5, Fbxo41, Timcc, C87436, Gm28720, Gm43936, ENSMUSG00000093162, Gm44417, Gm44418, Antxr1, Gkn3, Bmp10, ENSMUSG00000108118, Cnbp, ENSMUSG00000107798, ENSMUSG00000108010, Gm44265,
Gm43891, Klf15, Gm44236, Aldh1l1, Gm25185, Xpc, Lsm3, ENSMUSG00000108574, Ccdc174, Gm44712, Gm44220, Gm23035, Gm44100, Gm5723, Gm26175, Arl6ip5, Frmd4b, Gm25852, ENSMUSG00000107614, Gm32308, ENSMUSG00000088699, 1700049E22Rik, Shq1, Ppp4r2, ENSMUSG00000097834,
Cntn3, Cntn6, Mir7661, Gm44161, Lmcd1, ENSMUSG00000094189, Thumpd3, Ogg1, Gm15492, Il17re, Creld1, Brk1, Gm43964, ENSMUSG00000081805, Raf1, ENSMUSG00000107994, Tmem40, Mbd4, Ift122, Rasgef1a, Dcp1b, Mir706, Wnk1, Gm43934, ENSMUSG00000093023,
Gm44227, Clec4a4, Vmn2r24, 1700013D24Rik, Pex5, Clstn3, C1s1, Lpcat3, Gm23547, Atn1, Gm45234, Pianp, Tuba3a, Scnn1a, Tnfrsf1a, Vwf, Ccnd2, Gm4968, Gm43636, Tspan11, Gm44056, Tulp3, Gm26770, ENSMUSG00000107946, 2310001H17Rik,
Gm47861, Clec2m, Magohb, Gm44958, Tas2r136, Gm44247, ENSMUSG00000107771, Gm43984, Lrp6, ENSMUSG00000107728, Borcs5, ENSMUSG00000108196, Gm44366, Cdkn1b, Gm44238, Ddx47, Gprc5a, Gprc5d, Fam234b, Gsg1, Emp1, Atf7ip, Gm44140, Rerg, Strap,
Dera, Gm44159, Gm43958, Gm30784, Slco1a5, Bcat1, Gm44164, ENSMUSG00000087204, Tm7sf3, ENSMUSG00000084291, Ccdc91, ENSMUSG00000072660, Gm17216, ENSMUSG00000108148, Gm44022, Tmtc1, ENSMUSG00000070995, 4930528G23Rik, Ipo8, 2610017A05Rik, Gm49058, Etfbkmt, Gm21814, Gm6727, ENSMUSG00000107523,
Gm29708, Mir290a, Mir291a, Mir290b, Myadm, Prkcg, ENSMUSG00000107620, Mir935, Oscar, Cnot3, ENSMUSG00000085039, Mir3572, Leng1, Gm15929, Tsen34, Mboat7, ENSMUSG00000108505, 9430041J12Rik, Dnaaf3, Rpl28, Ube2s, Gm36210, Sbk2, Zfp579, Rfpl4,
Zfp787, Gm45841, Gm36371, Zfp667, ENSMUSG00000109080, Zfp582, Gm16306, Or5bw2, Zim1, Peg3, Usp29, Zfp954, Zfp772, Vmn1r67, Vmn1r74, Vmn1r-ps59, Vmn1r84, Gm45593, Ube2m, Zbed4-ps1, Crxos, Zfp541, Gm24708, Gm8209, Calm3,
Pnma8b, Gm45032, Psg29, ENSMUSG00000065313, Pglyrp1, Dmwd, Eml2, Opa3, Vasp, Ercc1, Polr1g, Klc3, Zfp296, Apoc1, Tomm40, Lncob1, Bcl3, Gm19345, Igsf23, Gm44651, Zfp112, ENSMUSG00000108567, Gm15465, Dmrtc2, Lypd4,
Atp1a3, Mir6537, Exosc5, Ccdc97, Axl, ENSMUSG00000086868, Cyp2t4, Mia, Gm21983, Gm44924, Blvrb, Prx, Zfp59, Psmc4, Eid2, Selenov, Dll3, Rps16, ENSMUSG00000077711, Sirt2, Rinl, Gm26604, Ggn, ENSMUSG00000100111, Gm26920,
Zfp566, Cox7a1, Gm26810, E130208F15Rik, Prodh2, Arhgap33os, Hspb6, Lin37, Psenen, U2af1l4, Gm49396, 2200002J24Rik, Gm29439, Fxyd1, ENSMUSG00000099536, Uba2, Gm12778, Gm12758, ENSMUSG00000086526, Gm12766, ENSMUSG00000081863, ENSMUSG00000086631, Gm12756, Chst8, Gm44836,
ENSMUSG00000088799, Gm24505, Rhpn2, Gm18254, Gm37452, ENSMUSG00000093540, ENSMUSG00000108334, Gm22203, ENSMUSG00000046372, Gm33989, Gm25784, AI987944, Gm17102, Gm44539, Gm44816, Zfp719, Zfp819, Klk13, Shank1, Syt3, Lrrc4b, Pold1, Nr1h2, Kcnc3, ENSMUSG00000109491,
Ptov1, Ap2a1, Tsks, ENSMUSG00000109111, Scaf1, Rpl13a, Slc6a21, Hsd17b14, ENSMUSG00000110357, Fut2b, Sack1e, Kdelr1, Gm45674, Abcc6, Saa3, Ldhc, Mrgpra6, Nell1, Ano5, Slc17a6, Gm44509, Mir344f, Mkrn3, Gm32061, Peg12,
Trpm1, Fan1, Mphosph10, Mcee, Gm44721, Gm44794, Tjp1, Tars3, Snrpa1, Gm44752, ENSMUSG00000087834, Lrrk1, Cers3, Adamts17, Gm44668, Mef2a, Lrrc28, Ttc23, 4833412C05Rik, Gm44809, Gm44688, Gm45715, Gm37620, Gm44686, Gm44730,
Mir7-2, Isg20, Fanci, Mir9-3hg, Gm37608, Ticrr, LOC118567517, Plin1, Anpep, Sema4b, Cib1, Gdpgp1, Gm16171, Ndufs6b, Cpeb1, ENSMUSG00000109401, Fsd2, Whamm, ENSMUSG00000089111, Sh3gl3, Gm45089, Efl1, Saxo2, ENSMUSG00000108861, Gm10610,
Tlnrd1, Mesd, Gm49493, ENSMUSG00000092401, Or14a257, Grm5, Gm44927, Prss23, Gm45120, E230029C05Rik, Gm45222, Crebzf, Tmem126b, Gm45159, Gm45161, Ankrd42, Gm37008, ENSMUSG00000098066, Gm26981, Gm44602, Gm44603, Gm15416, Gm44633, C230038L03Rik, Rsf1,
Rsf1os1, Clns1a, Rsf1os2, Gm44590, Gm45132, Gm45188, Mogat2, Kcne3, Gm44571, Rab6a, ENSMUSG00000108866, Gm45209, Gm45070, Fchsd2, Stard10, Tomt, Xntrpc, Rnf121, Xndc1, Art1, Chrna10, Or52m2, Or51d1, Or51f1d, ENSMUSG00000065254,
Or51l14, Or51ah3, Or51ac3, Gm45471, Or56a3, Gm45557, Or56a5, Smpd1, Rrp8, Or2ag12, Or13n4, Nlrp14, Gm44773, Ppfibp2, Or5p5, Or5p72, Eif3f, ENSMUSG00000109107, Stk33, Rpl27a, Ascl3, Zfp143, ENSMUSG00000073867, 1600010M07Rik, Swap70,
Sbf2, Ampd3, Irag1, Gm23262, Eif4g2, Zbed5-ps, Dkk3, Mical2, Tead1, Pth, Gm45614, Gm45615, ENSMUSG00000030664, Snord14a, Gm45033, Pik3c2a, ENSMUSG00000108461, Rps15a, Tmc5, Gm45236, Ccp110, Gm37518, Acsm3, Zp2, 4930505K13Rik,
Abca15, Uqcrc2, Gm45112, Mosmo, ENSMUSG00000097343, Slc68a2, Cdr2, Plk1, ENSMUSG00000086942, ENSMUSG00000108708, Tnrc6a, Slc5a11, Il4ra, Gm44703, Gm30928, Spns1, Atp2a1, Atxn2l, Eif3c, Gm25579, Mir7059, Cln3, Slx1b, Taok2, Gm23445,
Kctd13, Sez6l2, Kif22, ENSMUSG00000088660, Qprt, Gm25735, Zfp747, Zfp688, Prr14, Fbrs, ENSMUSG00000105918, Srcap, 1700008J07Rik, ENSMUSG00000099579, Gm39090, Setd1a, Zfp646, Fus, Gm22809, Rusf1, ENSMUSG00000108608, ENSMUSG00000108626, Inpp5f, Gm44674, Sec23ip,
Gm44672, Wdr11, ENSMUSG00000099232, Gm4275, ENSMUSG00000109225, Plekha1, ENSMUSG00000086108, Fam24a, Gm44625, Oat, Nkx1-2, Fam53b, Abraxas2, ENSMUSG00000110282, Dhx32, Adam12, Dock1, Insyn2a, Gm45339, Mgmt, Gm45683, Bnip3, Pwwp2b, Inpp5a, ENSMUSG00000110257,
Or13a26, Sirt3, Psmd13, BC024386, Pgghg, Ifitm3, Ptdss2, B230206H07Rik, ENSMUSG00000091083, Gatd1, Slc25a22, Snora52, Cd151, Gm10575, Chid1, Tollip, Krtap5-26, Syt8, Igf2os, Ins2, Cd81, ENSMUSG00000099151, Gm44732, Cars1, ENSMUSG00000086828,
Tnfrsf23, Dhcr7, Shank2, Ano1, Arhgef18, Pcp2, ENSMUSG00000076952, Cd209e, Map2k7, Gm49320, ENSMUSG00000109448, Gm44959, ENSMUSG00000109515, Efnb2, ENSMUSG00000040467, Gm32540, Gm44956, Irs2, ENSMUSG00000085573, ENSMUSG00000096957, Ankrd10, Mir7238, Gm29175, Gm45560, ENSMUSG00000109582,
Atp11a, Gm25014, Cdc16, Mcph1, Angpt2, Xkr5, Defb52, Defb1, Atp7b, Alg11, Nek5, Slc25a15, 1810012K16Rik, Vdac3, Ap3m2, ENSMUSG00000054822, Sfrp1, Tcim, Ido1, Fgfr1, ENSMUSG00000088176, ENSMUSG00000110127, Pomk, Rnf170, Hook3,
Gm45692, ENSMUSG00000110417, Gm45307, ENSMUSG00000110351, Gm45647, 2310008N11Rik, Zfp703, ENSMUSG00000109603, Erlin2, Brf2, ENSMUSG00000097262, Got1l1, Dusp26, Tti2, Snord13, Pofut3, Nrg1, Gtf2e2, Dctn6, Gm29243, Dusp4, ENSMUSG00000054247, ENSMUSG00000110130, Gm45469, Gm16793,
5430403N17Rik, Gm38414, AI429214, Sgcz, Gm6213, Vps37a, Cnot7, ENSMUSG00000085672, ENSMUSG00000085445, Tlr3, Gm45542, Ankrd37, Gm39168, Gm45607, Irf2, Gm16675, ENSMUSG00000110374, Enpp6, Gm45537, Gm45864, ENSMUSG00000064519, Dctd, ENSMUSG00000100706, Gpm6a, Gm45263,
Glra3, Gm45360, Gm45356, ENSMUSG00000070023, Aadat, Gm45809, Palld, Sgo2b, Klhl2, Gm7639, ENSMUSG00000104757, ENSMUSG00000110514, Atp13a1, Zfp866, Cope, Ddx49, Klhl26, ENSMUSG00000110052, Ccdc124, Gm10654, ENSMUSG00000101854, Gm35256, Use1, Dda1, Gtpbp3,
Colgalt1, Unc13a, Zfp617, Gm26586, Klf2, ENSMUSG00000083922, ENSMUSG00000089447, ENSMUSG00000076199, Lsm6, Smad1, Hhip, Inpp4b, Il15, Noazfp, Rnf150, Ucp1, Samd1, Il27ra, Rfx1, C330011M18Rik, Mir181d, Gm26887, Ier2, Gm50464, ENSMUSG00000003812,
Hook2, Tnpo2, Gm25506, Man2b1, 4921524J17Rik, 1700051O22Rik, Gpt2, Neto2, ENSMUSG00000106513, N4bp1, ENSMUSG00000098434, Zfp423, Gm2716, Gm53040, Cyld, Mir8110, Sall1, Tox3, Gm6658, Gm45293, ENSMUSG00000110216, Irx3, ENSMUSG00000046413, ENSMUSG00000110274, Gm28516,
Gm45505, Capns2, Ces1a, Ces1g, ENSMUSG00000093005, ENSMUSG00000110710, Cpne2, Ccdc102a, Adgrg1, Adgrg3, 4933406B17Rik, Mir7073, Gm45762, ENSMUSG00000110489, Gm15679, Cdh8, A330008L17Rik, Cdh5, Dync1li2, Terb1, Ciao2b, Gm24629, Tradd, Fbxl8, Hsd11b2,
Atp6v0d1, ENSMUSG00000104168, ENSMUSG00000110686, Gm38384, Carmil2, Enkd1, 4933405L10Rik, Tsnaxip1, Ranbp10, Dpep3, Nfatc3, Smpd3, Sntb2, Terf2, Nob1, Psmd7, Zfhx3, Phlpp2, Gm17344, Marveld3, Cmtr2, Gm22193, St3gal2, Ddx19b, ENSMUSG00000089000,
Chst5, Kars1, Terf2ip, ENSMUSG00000089344, Gm30052, Clec3a, Maf, Cmc2, Cenpn, Mbtps1, Kcng4, Foxf1, Mthfsd, Gm17786, Banp, Gm27011, Zc3h18, ENSMUSG00000110658, Pabpn1l, Mir6396, Acsf3, Gm39271, Mc1r, Tubb3, Gm45865,
Pgbd5, Gm16237, Kcnk1, Slc35f3, Coa6, ENSMUSG00000088580, Nrp1, Mir1903, Cwf19l2, Gm5362, Gucy1a2, ENSMUSG00000110691, Mir1899, Jrkl, Bkgd, Taf1d, Gm48142, Gm48141, Fat3, Gm19174, Zfp558, Gm48738, Zfp426, Fbxl12os, Gm48069,
ENSMUSG00000097439, Kri1, Ilf3, Spc24, Kank2, Ccdc159, Tmem205, Plppr2, Swsap1, Prkcsh, Odad3, Zfp653, Gm16845, Gm49318, Cnn1, Acp5, Pigyl, 1810064F22Rik, Zfp810, Gm16164, Bmper, Gm47663, Dpy19l1, E130101E03Rik, Gm48256,
Gm8049, Glb1l2, Vps26b, Ncapd3, Jam3, Igsf9b, Gm48901, Snx19, ENSMUSG00000111109, ENSMUSG00000111468, ENSMUSG00000111771, Gm47536, Ets1, Gm47785, Kirrel3, Tirap, Gm5916, Gm26787, ENSMUSG00000077401, Gm48716, Pknox2, Robo3, Gm47963, Esam, Or8b8,
Or8d2, AW551984, Or10n1, Or10d4c, Or4d5, ENSMUSG00000087047, ENSMUSG00000064791, Crtam, ENSMUSG00000110747, Mir125b-1, Gm28119, Gm48814, Tlcd5, Nectin1, Gm30373, Dpagt1, Hmbs, Hyou1, ENSMUSG00000111088, Slc37a4, Gm26306, Gm47204, Cxcr5, Ddx6, Gm47238,
Gm24166, Atp5mg, Gm17099, Smim35, Il10ra, Tmprss13, Fxyd6, 4833428L15Rik, ENSMUSG00000096202, Tagln, Zpr1, 4930448E22Rik, ENSMUSG00000110864, 2900052N01Rik, ENSMUSG00000094893, Gm31816, Gm47197, Nxpe1-ps, Tmprss5, Pih1d2, Nkapd1, Dlat, Hoatz, Mir34c, Gm32742,
Zc3h12c, AI593442, Acat1, Rab39a, Gm48345, Gldn, Psma4, AY074887, Gm47887, Ube2q2, Etfa, Tspan3, ENSMUSG00000097111, ENSMUSG00000111629, ENSMUSG00000074284, Gm5121, Arid3b, Sema7a, ENSMUSG00000097604, Pml, Stoml1, 4930461G14Rik, ENSMUSG00000103486, Celf6, Gm49759,
Nr2e3, ENSMUSG00000088090, Gm17853, ENSMUSG00000052143, ENSMUSG00000111147, Kif23, Paqr5, Glce, Mir5133, Pias1, ENSMUSG00000094201, Gm48855, Rab11a, Slc24a1, Dpp8, Parp16, Cilp, Pif1, Herc1, Usp3, Aph1b, ENSMUSG00000074232, Tpm1, Mir190a, Mir3109,
ENSMUSG00000086399, Gm47203, Ccnb2, Gm24615, Rnf111, Sltm, ENSMUSG00000111631, Aqp9, Gm32511, Aldh1a2, Gm6018, Cgnl1, Gm37879, Gm19353, ENSMUSG00000097211, Gm27255, Gm7265, ENSMUSG00000102971, Pygo1, Gm44503, Dnaaf4, Gm20649, ENSMUSG00000109032, Tmod3, Lysmd2,
Bmp5, Hcrtr2, Sack1b, 5730403I07Rik, Gsta2, Cgas, Gm17324, Gm47430, Cd109, Filip1, ENSMUSG00000088908, Gm46146, Gm20648, Htr1b, Gm28477, ENSMUSG00000111820, Tent5a, Ibtk, ENSMUSG00000103715, Me1, A330041J22Rik, Gm37012, Cep162, Gm37374, Gm10163,
ENSMUSG00000094179, Snhg5, ENSMUSG00000095772, ENSMUSG00000096191, 9330159M07Rik, Gm26611, Trim43b, Tmed3, Ankrd34c, Ctsh, ENSMUSG00000104263, Adamts7, Zic4, ENSMUSG00000100341, Gm25417, Plod2, B430319G15Rik, U2surp, Pls1, Gm28085, Gm37195, Gm28924, Atp1b3, ENSMUSG00000101209, Clstn2,
Gm37637, Foxl2, Foxl2os, Nck1, Gm47803, Ky, ENSMUSG00000088324, Srprb, Topbp1, 5830418P13Rik, Gm47328, Gm38032, Acad11, Wdr82, Acy1, Pcbp4, Gm28959, ENSMUSG00000088317, Grm2, Dcaf1, AA543401, Gm17040, Gm17118, Tusc2, Gm38150,
Slc38a3, Camkv, Gm37974, Uba7, Rps2-ps11, 1700102P08Rik, Gm23034, Fbxw21, Fbxw19, Nme6, ENSMUSG00000070282, Gm23377, Smarcc1, Gm35715, Myl3, Prss42, ENSMUSG00000089082, Mlh1, Epm2aip1, Arpp21, Susd5, Crtap, Trim71, Cmtm8, Stt3b,
Gm48007, Gm31410, Rbms3, Gm17396, ENSMUSG00000103968, Gm45897, Mir26a-1, Plcd1, Cx3cr1, Rpsa, Gm15566, Eif1b, D830035M03Rik, 1700020M21Rik, Ulk4, ENSMUSG00000110863, Nktr, ENSMUSG00000092042, Gm47122, Gm47133, Zfp445, Zfp105, Gm23323, Ccr9, Slc6a20a,
Gm17200, Lztfl1, Ccr2, ENSMUSG00000111194, Ppp2r3d, Shroom4, Clcn5, Mir501, Cacna1f, Prickle3, Gm14703, Praf2, Kcnd1, Pqbp1, Timm17b, Hdac6, ENSMUSG00000083518, ENSMUSG00000088211, Wdr13, Ebp, Mid1ip1, Mpc1l, Usp9x, Maoa, Gm14883,
Slc9a7, Jade3, Gm14884, Gm23628, Uba1, Cdk16, Gm24535, Klhl13, Pgrmc1, Steep1, Gm15008, Ndufa1, Rnf113a1, Gm9, Lamp2, Gm14565, Gria3, ENSMUSG00000104879, Xiap, Gm14619, Aifm1, Igsf1, Mbnl3, Gpc3, Ccdc160,
Mir542, Pabir3, Ints6l, Map7d3, Fgf13, Mir505, Atp11c, Sox3, ENSMUSG00000087565, Slitrk4, Fmr1, ENSMUSG00000098736, ENSMUSG00000089177, Hmgb3, Vma21, F8a, Haus7, Idh3g, Ssr4, L1cam, Naa10, Atp6ap1, ENSMUSG00000015290, Fundc2, Dxz4,
ENSMUSG00000081061, Mageb16, ENSMUSG00000077620, Tab3, Gm14767, Il1rapl1, Gm14831, Asb12, Msn, Eda2r, Pdzd11, Kif4, Gm14902, Dlg3, Snx12, Foxo4, Taf1, Ogt, Cited1, Gm14858, ENSMUSG00000093428, Phka1, Fam236d, Nap1l2, Mir672,
5330434G04Rik, Cypt2, Gm14854, P2ry10, Rps6ka6, ENSMUSG00000087983, Timm8a1, Rpl36a, Tceal5, ENSMUSG00000084086, Serpina7, Col4a5, Acsl4, ENSMUSG00000081568, Pak3, Rtl4, ENSMUSG00000081187, Pfkfb1, Gm6451, Phf8, Huwe1, Gm15267, Tspyl2, Mageh1, 9530051G07Rik,
Klf8, Ubqln2, Sh3kbp1, Gm15203, Gm23901, Grpr, Ap1s2, Siah1b, Pir, Piga, Gemin8, Gpm6b, Rab9, Arhgap6, Amelx, Hccs, Gm15246, Uty

Transcription factor: Otx2 (orthodenticle homeobox 2)
